# extrapulmonary tuberculosis

Organism: Homo sapiens
Source: Alliance of Genome Resources disease annotations
Evidence codes: IAGP association of genotype and phenotype; IEP expression pattern

A tuberculosis that occurs at body sites other than the lung.

Associated genes (4):
- CLEC4M (C-type lectin domain family 4 member M): implicated, IAGP PMID:24874302
- CD209 (CD209 molecule): implicated, IAGP PMID:24874302
- EREG (epiregulin): implicated, IAGP PMID:30634928
- CXCL8 (C-X-C motif chemokine ligand 8): marker, IEP PMID:16001981

Further genes annotated to more specific terms (14):
- ADA (adenosine deaminase)
- ADA2 (adenosine deaminase 2)
- CCL22 (C-C motif chemokine ligand 22)
- CCR2 (C-C motif chemokine receptor 2)
- CCR5 (C-C motif chemokine receptor 5)
- FOXP3 (forkhead box P3)
- IL1B (interleukin 1 beta)
- IL1RN (interleukin 1 receptor antagonist)
- IL27 (interleukin 27)
- IL33 (interleukin 33)
- IL4R (interleukin 4 receptor)
- MMP9 (matrix metallopeptidase 9)
- TLR4 (toll like receptor 4)
- TNC (tenascin C)

Identifier: DOID:0050598
Parent terms: is a tuberculosis
Child terms with annotated genes: pleural tuberculosis (13); urogenital tuberculosis (1)
